# congenital stationary night blindness autosomal dominant 1

Organism: Mus musculus
Source: Rat Genome Database disease ontology annotations
Evidence codes: IAGP association of genotype and phenotype; ISO sequence orthology

A congenital stationary night blindness characterized by autosomal dominant inheritance that has material basis in mutations in the RHO gene on chromosome 3q22.1.

Genes annotated directly (1):
- Rho (rhodopsin): IAGP from MouseDO; ISO from CTD; ISO from OMIM; 1 more

Identifier: DOID:0110862
Synonyms: CSNBAD1; rhodopsin-related congenital stationary night blindness
Parent terms: is a congenital stationary night blindness; is a autosomal dominant disease
